# Klf6 (Kruppel-like transcription factor 6)

Organism: Mus musculus
Source: TransmiR v3, literature

Repressed microRNAs (1):
- mmu-mir-223: TCMK-1, ChIP, Luciferase reporter assay; RAW264.7;bone marrow–derived macrophage, ChIP, Luciferase reporter assay; PMID 34710881, 31262200
